Organism: Mus musculus
Source: miEAA, GO Annotations indirect mature

microRNAs (159):
mmu-miR-297a-5p, mmu-miR-503-5p, mmu-miR-182-5p, mmu-miR-466i-5p, mmu-miR-466o-3p, mmu-miR-370-3p, mmu-miR-3105-3p, mmu-miR-374b-5p, mmu-miR-1843a-5p, mmu-miR-3064-3p, mmu-miR-99b-5p, mmu-miR-3064-5p, mmu-miR-29b-3p, mmu-miR-378a-3p, mmu-miR-451a, mmu-miR-30e-5p, mmu-miR-1968-5p, mmu-miR-466j, mmu-miR-466h-5p, mmu-miR-1936, mmu-miR-3098-3p, mmu-miR-205-5p, mmu-miR-466i-3p, mmu-miR-26a-5p, mmu-miR-466m-3p,
mmu-miR-210-3p, mmu-miR-214-3p, mmu-miR-466f, mmu-miR-150-5p, mmu-miR-344-3p, mmu-miR-466q, mmu-miR-693-3p, mmu-miR-1894-5p, mmu-miR-199b-3p, mmu-miR-326-3p, mmu-miR-19b-3p, mmu-miR-3085-3p, mmu-miR-140-5p, mmu-miR-3473c, mmu-miR-143-3p, mmu-miR-203-3p, mmu-miR-223-3p, mmu-miR-199a-3p, mmu-miR-342-5p, mmu-miR-9-5p, mmu-miR-29b-1-5p, mmu-miR-875-3p, mmu-miR-362-5p, mmu-miR-141-3p, mmu-miR-3090-3p,
mmu-miR-20b-5p, mmu-miR-467g, mmu-miR-669b-5p, mmu-miR-466c-3p, mmu-miR-466f-3p, mmu-miR-5101, mmu-miR-1192, mmu-miR-669f-3p, mmu-miR-449a-5p, mmu-miR-467f, mmu-miR-466p-3p, mmu-miR-130b-3p, mmu-miR-19a-3p, mmu-miR-92a-3p, mmu-miR-204-5p, mmu-miR-216b-5p, mmu-miR-124-3p, mmu-miR-101a-3p, mmu-miR-497a-5p, mmu-miR-291b-3p, mmu-miR-666-3p, mmu-miR-29c-3p, mmu-miR-15a-5p, mmu-miR-3086-3p, mmu-miR-200a-3p,
mmu-miR-98-5p, mmu-miR-338-3p, mmu-miR-1306-5p, mmu-miR-216a-5p, mmu-miR-509-5p, mmu-miR-3058-5p, mmu-miR-466a-5p, mmu-miR-122-5p, mmu-miR-219a-5p, mmu-miR-741-3p, mmu-miR-188-5p, mmu-miR-16-5p, mmu-miR-34a-5p, mmu-miR-466f-5p, mmu-miR-466e-5p, mmu-miR-196b-5p, mmu-miR-683, mmu-miR-7b-5p, mmu-miR-495-3p, mmu-miR-345-3p, mmu-miR-466n-5p, mmu-miR-106a-5p, mmu-miR-693-5p, mmu-miR-195a-5p, mmu-miR-291b-5p,
mmu-miR-291a-5p, mmu-miR-24-3p, mmu-let-7b-5p, mmu-miR-432, mmu-miR-466n-3p, mmu-miR-669c-3p, mmu-miR-466l-5p, mmu-miR-466m-5p, mmu-miR-1198-5p, mmu-miR-466d-5p, mmu-miR-149-5p, mmu-miR-706, mmu-miR-494-3p, mmu-miR-301b-3p, mmu-miR-466a-3p, mmu-miR-466k, mmu-miR-146a-5p, mmu-miR-582-5p, mmu-miR-136-5p, mmu-miR-466e-3p, mmu-miR-665-3p, mmu-miR-377-3p, mmu-miR-511-3p, mmu-miR-148a-3p, mmu-miR-297b-3p,
mmu-miR-1904, mmu-miR-3572-3p, mmu-miR-362-3p, mmu-miR-342-3p, mmu-miR-669m-5p, mmu-miR-1b-5p, mmu-miR-425-5p, mmu-miR-330-5p, mmu-miR-709, mmu-miR-146a-3p, mmu-miR-466p-5p, mmu-miR-105, mmu-miR-17-5p, mmu-miR-5127, mmu-miR-466b-3p, mmu-miR-301a-3p, mmu-miR-145a-5p, mmu-miR-1187, mmu-miR-181a-5p, mmu-miR-130a-3p, mmu-miR-466d-3p, mmu-miR-541-5p, mmu-miR-429-3p, mmu-miR-196a-5p, mmu-miR-34b-5p,
mmu-miR-721, mmu-miR-324-3p, mmu-miR-694, mmu-miR-155-5p, mmu-miR-669m-3p, mmu-miR-340-5p, mmu-miR-190a-5p, mmu-miR-329-3p, mmu-miR-1955-3p

microRNA set: peptidyl-threonine phosphorylation (GO:0018107)
